Organism: Homo sapiens
Source: SMPDB, Enrichment Map gene sets

Genes (37):
- ADA (adenosine deaminase)
- ADCY2 (adenylate cyclase 2)
- ADSL (adenylosuccinate lyase)
- ADSS2 (adenylosuccinate synthase 2)
- AK1 (adenylate kinase 1)
- AMPD1 (adenosine monophosphate deaminase 1)
- APRT (adenine phosphoribosyltransferase)
- ATAD1 (ATPase family AAA domain containing 1)
- ATIC (5-aminoimidazole-4-carboxamide ribonucleotide formyltransferase/IMP cyclohydrolase)
- DGUOK (deoxyguanosine kinase)
- ENTPD5 (ectonucleoside triphosphate diphosphohydrolase 5)
- ENTPD8 (ectonucleoside triphosphate diphosphohydrolase 8)
- GART (phosphoribosylglycinamide formyltransferase, phosphoribosylglycinamide synthetase, phosphoribosylaminoimidazole synthetase)
- GDA (guanine deaminase)
- GMPR (guanosine monophosphate reductase)
- GMPS (guanosine monophosphate synthase)
- GUCY1A2 (guanylate cyclase 1 soluble subunit alpha 2)
- GUCY1B1 (guanylate cyclase 1 soluble subunit beta 1)
- GUK1 (guanylate kinase 1)
- HPRT1 (hypoxanthine phosphoribosyltransferase 1)
- IMPDH1 (inosine monophosphate dehydrogenase 1)
- ITPA (inosine triphosphatase)
- NME6 (NME/NM23 nucleoside diphosphate kinase 6)
- NT5C2 (5'-nucleotidase, cytosolic II)
- NUDT2 (nudix hydrolase 2)
- NUDT5 (nudix hydrolase 5)
- PAICS (phosphoribosylaminoimidazole carboxylase and phosphoribosylaminoimidazolesuccinocarboxamide synthase)
- PDE10A (phosphodiesterase 10A)
- PDE4D (phosphodiesterase 4D)
- PFAS (phosphoribosylformylglycinamidine synthase)
- PNP (purine nucleoside phosphorylase)
- PPAT (phosphoribosyl pyrophosphate amidotransferase)
- PRPS1L1 (phosphoribosyl pyrophosphate synthetase 1 like 1)
- RRM1 (ribonucleotide reductase catalytic subunit M1)
- RRM2 (ribonucleotide reductase regulatory subunit M2)
- TXN (thioredoxin)
- XDH (xanthine dehydrogenase)

Pathway: Purine Nucleoside Phosphorylase Deficiency
Identifier: SMP0000210
